Organism: Mus musculus
Source: Enrichr library Allen Brain Atlas
Set type: genes expressed above or below the brain average in a brain structure
Resource: http://www.brain-map.org/

Up-regulated or higher (301):
Abcc6, Ablim2, Acer3, Actn1, Acy1, Adam12, Adcy5, Adora2a, Akap1, Alcam, Arg2, Arhgap10, Arl13b, Arpp21, ATP5J2-PTCD1, Avil, B3gnt2, Baiap2, Bbs10, Bcl11b, Bcr, Bhlhb9, Btg3, C12ORF50, C2cd2l,
Ca11, Ca12, Cacna1h, Cacna2d3, Caln1, Calr3, Carhsp1, Cartpt, Cbr3, Ccm2, Cd3d, Cd4, Cdc42ep3, Cdhr3, Cdk19, Cdk4, Cdo1, Cebpd, Chmp1b, Chn2, Chrm4, Chst15, Clip4, Cog8, Col6a1,
Cox15, Cpne5, Crisp2, Cryba1, Cryba4, Crybg3, Crym, CYP3A7, Cyria, Dach1, Ddx5, Dgat2, Dgkb, Dgkh, Dlx6, Dnmbp, Dock10, Dolpp1, Dpy19l3, Drd1, Drd2, Drd3, E2f2, Ebf4, Efhc2,
Elmod1, Erlin1, Ets2, Fam110b, Fbxl16, Filip1, Flrt3, Foxl1, Gabrd, Gabrg3, Gad2, Gadd45b, Galnt13, Gcnt3, Glce, Gnal, Gnb4, Gnb5, Gng7, Gnrh1, Gpr149, Gpr6, Gpr83, Gpr88, Gprin3,
Grm3, Gsg1l, Gucy1a1, Hand1, Hfm1, Hhipl1, Hirip3, Hscb, Htr1b, Htr2a, Htr5a, Id4, Il2rg, Inf2, Ippk, Irak3, Isl1, Itga5, Itgav, Itgb1bp1, Itgb8, Ivns1abp, Kazn, Kcna4, Kcna5,
Kcnab1, Kcnip2, Kcnj2, Kcnj4, Kcnk2, Kcnq5, Kdm3a, KIAA1211L, KIAA1324, KIAA1462, Klhl10, Klhl2, Kprp, Lhx6, Lingo3, Lpl, Lrrk2, Lrrtm3, Man1a, Map2k1, Mchr1, Meis2, MGC50722, Mn1, Myo1b,
Nanos1, Necab2, Neto1, Ngef, Nlrp9b, Nphp1, Nr0b1, Nr2c1, Nrg2, Ntn1, Ntrk1, Nts, Nup93, Oprk1, OR1I1, Osbpl8, Otof, Otulinl, Padi4, Papolb, Pard3, Pbld1, Pcdha6, Pcdhga10, Pcdhga9,
Pcmtd1, Pde10a, Pde4b, Pde7b, Pde8b, Pdyn, Peli1, Penk, Phactr1, Phka1, Pik3c2b, Pitpnm2, Plcl2, Plekha5, Pold1, Pou3f4, Ppp1ca, Ppp1r1b, Ppp1r2, Ppp1r7, Ppp1r9a, Ppp2r2a, Ppp2r5d, Ppp3ca, Prkar2b,
Prkch, Prr15l, Psapl1, Ptges, Ptpn5, Pttg1ip, Pum1, Rab40b, Rap2b, Rarb, Rasd2, Rasgrp2, Rbm6, Rem2, Rgs2, Rgs20, Rgs9, Ric8b, Rnasel, Robo1, Rps6ka4, Rps6ka5, Rrad, Rragd, Ryr1,
S100pbp, Samd12, Scmh1, Sele, Sema5b, Serpina9, Sertad4, Sesn3, Sh2d5, Sh3rf2, Shkbp1, Sipa1l1, Slc17a8, Slc1a7, Slc22a1, SLC22A24, Slc22a3, Slc39a2, Slc41a1, Slc4a4, Slpi, Smad4, Smarcd3, Smg5, Smpd3,
Sntg2, Snx25, Sowaha, Spata13, Spata2l, Spata6, Spats1, Speg, Spock3, Spry2, Srd5a2, Ssh2, Stard5, Stil, Stk26, Strn, Sun2, Sytl5, Tac1, Tacr1, Tbc1d16, Tbc1d8, Tcf21, Tesc, Tiam2,
Tmem213, Tmem88, Tmod1, Tmtc1, Tmtc2, Tmtc4, Tomm70a, Traip, Trerf1, Trim21, Trim50, Trps1, Ttll10, Ulk4, Unc79, Upb1, Usp28, Utrn, Wdpcp, Wfs1, Wnt2, Ypel2, Zbed3, Zfyve28, Znrf1,
Zswim6

Down-regulated or lower (300):
Grp, Abhd8, Abra, Acad9, Acss2, Adamts2, Adamtsl2, Adcyap1, Adipor2, Agap3, Agrn, Aifm3, Akr7a5, Aldh7a1, Ankrd13d, Ankrd24, Ankrd55, Anln, Apba1, Apc2, Aqp4, Arhgdig, Arid5b, Armc3, Atp13a2,
Atp13a4, Atp1a4, Atp8a2, Atp9b, Auh, B3gat3, Bcap31, Bend6, Bltp3a, C11ORF74, C16ORF13, C2cd2, C2ORF72, C5ar1, Cacna1g, Cadps, Calb2, Cars1, Caskin1, Cast, Ccdc136, Ccdc82, Cct8, Cd81, Cd83,
Cdan1, Cdh22, Cdk14, Cdk5, Cdk5rap2, Cdr2l, Clasp1, Clcn5, Clk3, Cnmd, Cnn3, Cog5, Col15a1, Cr1l, Crim1, Crkl, Cstb, Ctif, Cttn, Cxcl3, Cys1, Daam2, Dand5, Ddx3x, Ddx55,
Dgkq, Dock9, Dscam, Dstn, Dtx1, Edil3, Ehd3, Ehmt2, Eif3f, Elovl6, Elp3, Emb, Eml2, Ephb3, Ets1, Exosc4, Fam149a, Fam234a, Fanci, Fasn, Fgf13, Fgf21, Fggy, Flnb, Flt3,
Frmpd1, G6pc3, Gas6, Gbf1, Gga3, Ghsr, Gjb6, Glb1, Glra1, Gnas, Gpn1, Grk2, Grm8, Gtpbp8, Hapln4, Hdac7, Hdhd2, Hectd2, Hecw1, Hes7, Hjurp, Hsd17b11, Htra2, Ifi35, Ift46,
Ift81, Iqcj, Iqsec1, Jag2, Jam2, Kcnj8, Kctd3, Kif5b, Kifc3, Klc2, Klhdc10, Kndc1, Lamp1, Lamtor2, Laptm4a, Lax1, Lig3, Lrp8, Lrrcc1, Lsamp, Ltbp3, Maea, Mafk, Map2k3, Mapk13,
Mapkapk2, Ebf3, Marchf11, Marchf8, Mast1, Mastl, Mavs, Mipol1, Mmaa, Mpi, Mrpl47, Mthfsd, Mtrr, Myof, Nap1l3, Nap1l4, Nckipsd, Ncoa7, Ncor2, Ndufc1, Nfic, Nol10, Npas1, Npdc1, Nr2e3,
Nrbp1, Nrn1, Nsdhl, Nsun4, Oat, Odf2, Oprl1, Optn, Or11h6, Or51s1, Orc3, Otx2, Paqr7, Pcdh7, Pcdhgc4, Pdcd2, Pdpn, Pepd, Pgap4, Phf20, Pigz, Pip5kl1, Pkd2l1, Pla2g7, Plcb4,
Plcxd2, Plg, Plxna1, Podxl2, Poglut1, Polr2a, Ppard, Pparg, Prdx1, Prkaa1, Prkca, Prox1, Psma5, Pstk, Rab37, Rassf2, Rbfa, Rdx, Rere, Ret, Rimklb, Rora, Rps10, Rragb, Rwdd2a,
Rxylt1, Sack1h, Scg3, Sec24b, Sema4g, Septin2, SERPINA3, Sfn, Sgpl1, Slbp, Slc17a6, Slc1a6, Slc22a4, Slc27a3, Slc35e3, Slc38a12, Sat2, Slc39a9, Slc4a8, Slc6a9, Smg6, Smyd2, Sncg, Spag4, Sparcl1,
Spns2, Sri, Srp19, Stmn2, Syt13, TAZ, Tbc1d1, Tcea2, Tcp11l1, Tdp2, Tead1, Thsd4, Tie1, Tle6, Tmem108, Tmem145, Tmem150c, Tmem25, Tmx1, Tonsl, Traf2, Trim3, Trmt112, Tsc22d3, Tsc22d4,
Tsen2, Tspan17, Tspan4, Tspan6, Ttll5, Ttll7, Tulp4, Tymp, Uba2, Ubxn11, Usp25, Usp54, Usp8, Vamp1, Vwa5b2, Yipf2, Ypel4, Zbtb4, Zbtb6, Zcchc2, Zfp512, Zfp609, Zmat2, Zmat3, ZNF519

Gene set: Striatum ventral region
